PD227813
Homo sapiens, Probes & Drugs

Targets (11):
- LMNA (lamin A/C): biochemical pActivity 4.45
- HTT (huntingtin): biochemical pActivity 5.25
- AMPC: biochemical pActivity 4.0
- ALDH1A1 (aldehyde dehydrogenase 1 family member A1): biochemical pActivity 4.65
- KMT2A (lysine methyltransferase 2A): biochemical pActivity 4.7
- MAPT (microtubule associated protein tau): biochemical pActivity 5.2
- FFP: biochemical pActivity 4.5
- FBXO3 (F-box protein 3): biochemical pActivity 5.7
- PTPN11 (protein tyrosine phosphatase non-receptor type 11): biochemical pActivity 4.7
- MEN1 (menin 1): biochemical pActivity 4.7
- RORC (RAR related orphan receptor C): biochemical pActivity 4.88
